regulation of bicellular tight junction assembly
Gallus gallus, Gene Ontology annotations

Any process that modulates the frequency, rate or extent of tight junction assembly.

Identifier: GO:2000810
Synonyms: regulation of tight junction formation
Parent terms: is a regulation of cell junction assembly
Regulates: regulates bicellular tight junction assembly
Child terms with annotated genes: negative regulation of bicellular tight junction assembly (2); positive regulation of bicellular tight junction assembly (5)
Aspect: biological process
Evidence codes: IEA electronic annotation

Genes annotated directly (2):
- MYO1C (myosin IC): involved in, IEA
- PRKCH (protein kinase C eta): involved in, IEA

Further genes annotated to more specific terms (7):
- A0A8V0YXK2
- CLDN5 (claudin 5)
- EPHA2 (EPH receptor A2)
- NPHP1 (nephrocystin 1)
- NPHP4 (nephrocystin 4)
- RAC1 (ras-related C3 botulinum toxin substrate 1 (rho family, small GTP binding protein Rac1))
- ROCK2 (Rho associated coiled-coil containing protein kinase 2)
